Transcription factor: ZNF674 (zinc finger protein 674)
Species: Homo sapiens
Database: ChEA3 tissue library, upper GI
Content: genes co-expressed with the factor in samples of this tissue

Co-expressed genes (300):
RP11-94D20.1, ZNF660, AC013470.6, SLFN12L, KRT18P36, RPL5P27, MRGPRX2, SGO1P2, MEMO1P3, SUMO1P1, MRGPRX1, RP11-71H17.1, PAQR9, RP11-255M6.1, PDCL3P6, RP11-85G20.1, RP11-240B13.2, RP11-124G5.1, RPLP0P2, NANOG, MYH1, MIR9-1HG, LGI3, RP11-435F17.1, ADGRE2,
NYAP1, ORAI2, TPH2, SIRPB2, KLRD1, XPNPEP3, C4orf36, TCAF2, C5AR2, SAMD5, HYKK, SPATA6L, RPS4XP18, PTH2R, ASB4, PARL, CYSLTR1, CBLN3, RPL5P14, ASB3, MAP4K1, EIF4E, RP11-452N17.1, KIR3DX1, TMEM156,
HTN1, TRAPPC3L, MYCBPAP, MCF2L2, FLJ42102, ZBTB8B, RP11-1109M24.14, IDO2, RPUSD3, MR1, CCDC144A, EPB41L4A, RSL24D1, REL, DTX1, FAM221A, SLC6A17, FAM8A1, MARCHF11, KCNE4, ELAVL2, VRK3, CFAP69, RPS4XP5, ZC3H11D,
PARP15, IGHVII-30-43, TMEM213, AC079753.4, SYNPO2L, WDPCP, AFG1L, ZNF493, CHST12, NUGGC, KCNA7, TMEM45A, HSPA4L, BX842568.4, SFXN2, KIRREL3, RASGRP3, MORN3, ARMC10, FBXO15, HERC2P8, RP11-30L15.4, SWSAP1, CLEC2L, HORMAD1,
TH, FAAP20, PPP5D1P, REXO1L1P, ATXN2, CLN5, TERB2, RP11-192H23.4, GNRHR2, FBXO48, ZNF382, TTC7B, CTLA4, USP33, SLC35E3, SCRT1, INTU, ESR2, CACNA1B, KYNU, NALF2, AC073333.1, TRAPPC2, C2CD3, HLA-DQA1,
MDM2, HERC2P5, PATE2, NOVA1, TMPRSS12, MAB21L3, LINC02898, RP11-402K9.1, TBX4, LRRC69, TMEM266, TMEM212, PTGIR, ZFP91-CNTF, CYB561A3, LINC00680, ST6GALNAC5, PCDHA4, NME7, SLC4A1AP, DNAL1, YWHAQP5, MDS2, RP1-159A19.3, SCAND2P,
ZNF714, SHISA9, C5AR1, LCLAT1, MNAT1, TNFSF11, RP11-222O23.1, LRRC34, FSIP2, DTWD1, CD226, TM2D3, CTSC, AC004813.1, PECR, C15orf40, ITK, RPS4XP14, CYP46A1, LY9, MIPOL1, SLC39A4, ZNF225, OMA1, OPRD1,
EYS, LIPT1, SNTG1, TNR, CNTNAP3B, TPTEP1, SLC24A4, PLEKHG7, MTRFR, EEF1DP1, CELA2A, GRAMD4P3, ZNF100, CPQ, ZNF557, ZNF280D, LCN12, RP5-1198O20.5, FTO, PRR30, RNASEH2B, PRKAR2B, CCDC122, SAGE1, TOGARAM2,
ZNF611, TENT4B, RBFOX3, PAX4, PRKXP1, SH2D3A, CRYBB2P1, SNRNP25, RP11-36C20.1, CCDC169, RP4-552O12.1, RSU1P2, LHX2, SPRYD7, SIDT1, HAMP, RP11-313J2.1, RPL5P10, ZNF423, NPS, RPL35P9, TSLIG3C, GALNTL5, ANAPC16, A1BG,
HTRA4, TCEANC, DRAXIN, ZNF564, AMACR, CA6, EIF4BP6, PLEKHD1, FAM227A, KRT18P35, GBP4, ZIK1P1, SLC4A8, KLHL7, CLDN19, GABPB2, RAB6C, SCD5, DBF4B, MGAT4C, CFAP157, SLC16A10, SSTR2, CFAP54, YIPF4,
IL5RA, ATP1B4, ATXN3, GPR82, AC017081.1, AC017081.3, KRTAP4-1, GFI1B, SYT2, USH1C, SVOP, LRRC75B, LILRB4, MYO15A, SKIDA1, L2HGDH, LRIG2, CA5A, FASLG, OPHN1, CTB-167G5.6, ACTBP11, RP11-618I10.1, TRIM51FP, RPS6KA6,
ZNF774, RP3-357I16.1, TFPI, XRCC2, KRT42P, SUGT1P3, BAGE2, GPR137C, SLC25A45, MRFAP1L1, ASRGL1, DOCK8-AS1, AP006285.1, AP006285.2, ITGAE, RP11-153M7.3, RGR, C4BPB, ADAM32, RP11-467I20.3, KCNV1, ZNF37A, ELP5, ZNF445, ATOX1
